Organism: Drosophila melanogaster
Source: Gene Ontology annotations
Aspect: biological process
Further genes annotated only to more specific terms: 763
Evidence codes: IEA electronic annotation

Genes annotated directly: involved in, IEA (10):
Pxt, RhoBTB, cysu, RhoL, RhoU, cd, CG42331, Mtl, Cdc42, Rho1

GO term: cellular process involved in reproduction in multicellular organism
A process, occurring at the cellular level, that is involved in the reproductive function of a multicellular organism.
Identifier: GO:0022412
Synonyms: reproductive cellular process in multicellular organism
Parent terms: is a cellular process; is a multicellular organismal reproductive process
Child terms with annotated genes: acrosome assembly (2); germ cell development (711); egg chorion assembly (89); eggshell chorion gene amplification (23); germline ring canal formation (16); sperm plasma membrane disassembly (2); egg coat formation (12); fusome organization (20); sperm capacitation (2); spermatid differentiation (158)
